# telencephalon diencephalon boundary

Organism: Danio rerio
Source: Alliance of Genome Resources curated wild-type expression
Aspect: zebrafish anatomy

Boundary between the telencephalon and diencephalon.

Genes expressed here (5):
- sall1a (spalt-like transcription factor 1a): (Pharyngula:Prim-5, RNA in situ) PMID:12590351
- olig4 (oligodendrocyte transcription factor 4): (Pharyngula:Prim-5, RNA in situ) PMID:19425111
- pou3f2a (POU class 3 homeobox 2a): (Pharyngula:Prim-15, RNA in situ) PMID:26833329
- otpb (orthopedia homeobox b): (Pharyngula:Prim-5, RNA in situ) PMID:17481897; (Hatching:Long-pec, RNA in situ) PMID:17481897; 2 more
- otpa (orthopedia homeobox a): (Pharyngula:Prim-5, RNA in situ) PMID:17481897; (Larval:Protruding-mouth, RNA in situ) PMID:17481897; 1 more

Identifier: ZFA:0001343
Parent terms: is a anatomical entity; is a anatomical line; part of forebrain
